Organism: Drosophila melanogaster
Source: FlyBase phenotype annotations (phenotypic class, or the anatomical structure affected)

Genes whose perturbation gives this phenotype (69):
- AIF (Apoptosis inducing factor): AIF<GE14994> (third instar larval stage) PMID:18833296
- kni (knirps): kni<unspecified> PMID:7924990
- kay (kayak): kay<2> (decreased number, embryonic stage) PMID:34990456; kay<1> (decreased number, embryonic stage) PMID:34990456
- egh (egghead): egh<7> (ectopic) PMID:22493273; egh<62d18> (ectopic) PMID:22493273
- Pvr (PDGF- and VEGF-receptor related): Pvr<4> (embryonic stage) PMID:15239955; Pvr<1> (embryonic stage) PMID:15239955
- crq (croquemort): crq<ko.Z> (embryonic stage 13) PMID:34860835
- sn (singed): sn<28> PMID:22564415; sn<28> (embryonic stage 14) PMID:19592575; sn<X2> (embryonic stage 14) PMID:19592575; 1 more
- atos (atossa): atos<BG02278> (embryonic stage) PMID:35319107
- TM9SF4 (Transmembrane 9 superfamily protein member 4): TM9SF4<1> PMID:18796536
- drpr (draper): drpr<Δ5> (larval stage) PMID:34370384
- Fkbp59 (FK506-binding protein 59kD): Fkbp59<k09010> PMID:15454546
- Rac2 (Rac2): Rac2<Δ> PMID:17903178; Rac2<Δ> PMID:16098145
- Pcl (Polycomblike): Pcl<GE15295> (third instar larval stage) PMID:18833296
- PDZ-GEF (PDZ domain-containing guanine nucleotide exchange factor): PDZ-GEF<Δ1> PMID:16818452; PDZ-GEF<Δ12> PMID:16818452; PDZ-GEF<Δ7> PMID:16818452; 4 more
- NimB4 (Nimrod B4): NimB4<sk2> (larval stage) PMID:34370384; NimB4<sk2> (larval stage) PMID:40679075; NimB4<sk2> (embryonic stage) PMID:34370384
- LanB1 (LanB1): LanB1<1B1> (embryonic stage) PMID:19906841
- l(2)mbn (lethal (2) malignant blood neoplasm): l(2)mbn<1>
- JhI-21 (Juvenile hormone Inducible-21): JhI-21<G3331> (third instar larval stage) PMID:18833296
- sdt (stardust): sdt<EH681> PMID:7924990
- spen (split ends): spen<GE10359> (third instar larval stage) PMID:18833296
- gcm (glial cells missing): gcm<rA87> PMID:17046740
- pall (pallbearer): pall<ko> (embryonic stage) PMID:25533207
- GlcAT-P (Glucuronyltransferase P): GlcAT-P<MI05251> (embryonic stage 12) PMID:30910009
- Bfc (Booster for Crq): Bfc<MI02020> (embryonic stage 13) PMID:34860835; Bfc<ko> (embryonic stage 13) PMID:34860835
- Vps35 (Vacuolar protein sorting 35): Vps35<EY14200> (increased number) PMID:18057029
- fkh (fork head): fkh<1> PMID:7924990
- asrij (asrij): asrij<9> PMID:23972987
- CG32066 (uncharacterized protein): cyri<Δ2> (P-stage) PMID:39453414
- l(3)04069b: l(3)04069b<04069b> PMID:15454546
- heca (headcase): heca<43> (third instar larval stage) PMID:30841641; heca<Δ84> (third instar larval stage) PMID:30841641; heca<19> (third instar larval stage) PMID:30841641
- stg (string): stg<01235> PMID:15454546
- Rap1 (Rap1 GTPase): Rap1<P5709> PMID:16818452
- NimC4 (Nimrod C4): NimC4<KO> PMID:18455990
- C1GalTA (Core 1 Galactosyltransferase A): C1GalTA<EY13370> (ectopic) PMID:25779703; C1GalTA<EY13370> PMID:18824562; C1GalTA<2.1> (embryonic stage 12) PMID:30910009
- Stat92E (Signal-transducer and activator of transcription protein at 92E): Stat92E<397> (third instar larval stage) PMID:19737914
- Ttd14 (TRPL translocation defect 14): Ttd14<k04808> PMID:15454546
- sim (single-minded): sim<8> PMID:15561773
- ush (u-shaped): ush<VX22> (third instar larval stage) PMID:19737914
- Tl (Toll): Tl<10b> (increased number) PMID:15882582; Tl<10b> PMID:12454071
- dome (domeless): dome<G0217> PMID:23972987
- l(3)mbn (lethal (3) malignant blood neoplasm): l(3)mbn<1>
- cact (cactus): cact<7> PMID:12454071
- Abi (Abelson interacting protein): Abi<Δ20> PMID:25203209
- upd1 (unpaired 1): upd1<YC43> PMID:23972987
- Myb (Myb oncogene-like): Myb<MH107> PMID:15489525
- Cyt-b5 (Cytochrome b5): Cyt-b5<unspecified> (increased number, third instar larval stage) PMID:21279680
- Tmep (Transmembrane endosomal protein): Tmep<GE25730> (third instar larval stage) PMID:18833296
- srp (serpent): srp<3> (embryonic stage 13) PMID:34860835; srp<2> (embryonic stage) PMID:12374748; srp<01549> PMID:15454546
- dom (domino): dom<k08108> PMID:9826701
- wash (washout): wash<Δ185> (third instar larval stage) PMID:27884932; wash<Δ185> (pupal stage) PMID:27884932; wash<Δ185> (prepupal stage) PMID:27884932
- Swip-1 (Swiprosin-1): Swip-1<Δ1> (P-stage) PMID:35524157
- Cdc42 (Cell division cycle 42): Cdc42<unspecified> PMID:15561773
- mxc (multi sex combs): mxc<1> (decreased number, larval stage) PMID:37626857; mxc<G43> PMID:12454071; mxc<1> PMID:12454071; 2 more
- Pez (Pez): Pez<2> (embryonic stage, increased number) PMID:33296680; Pez<CB-5380-3> (embryonic stage, increased number) PMID:33296680
- dpp (decapentaplegic): dpp<d6> (conditional, third instar larval stage) PMID:18815369; dpp<d6> (third instar larval stage) PMID:18815369
- hop (hopscotch): hop<Tum> PMID:12454071; hop<Tum> PMID:11161576; hop<Tum> (increased number) PMID:15489525
- corto (corto): corto<07128b> PMID:15454546
- NimB1 (Nimrod B1): NimB1<CR02514-TG4.2> (larval stage) PMID:40679075
- Nrg (Neuroglian): Nrg<G00305> (conditional, larval stage) PMID:19320973
- l(3)hem (lethal (3) hematopoiesis missing): l(3)hem<1> PMID:8192334
- Zfrp8 (Zinc finger protein RP-8): Zfrp8<SM206> (increased number) PMID:17522156
- jumu (jumeau): jumu<GE27806> (third instar larval stage) PMID:18833296
- hrg (hiiragi): hrg<k07619> PMID:15454546
- ClC-b (Chloride channel-b): ClC-b<1> (adult stage) PMID:28579255; ClC-b<1> (larval stage) PMID:28579255
- whd (withered): whd<1> (decreased number, larval stage) PMID:32530419
- mrva (minerva): mrva<EP3102> (embryonic stage 11) PMID:30910009; mrva<EP3102> (embryonic stage 12) PMID:30910009; mrva<EP3102> (embryonic stage 10) PMID:30910009
- Qsox1 (Quiescin sulfhydryl oxidase 1): Qsox1<KG04615> (embryonic stage 12) PMID:30910009
- put (punt): put<10460> PMID:15454546
- repo (reversed polarity): repo<03702> PMID:25046770

Phenotype: embryonic/larval plasmatocyte
Hemocyte of the embryo and larva. Relatively large, irregularly shaped hemocyte (Brehelin, 1982). At the end of the third instar larval stage, plasmatocytes contains numerous inclusions, digitations and pinocytotic vesicles, well developed rough endoplasmic reticulum, Golgi apparatus and small lysosome-like bodies. By the end of the third instar period they also contain numerous phagosomes. Plasmatocytes represent 90-95% of all mature larval hemocytes. They function in the removal of dead cells and microbial pathogens.
Identifier: FBbt:00001685
Synonyms: macrophage; Pl; podocyte
Parent terms: is a embryonic/larval hemocyte; is a mesodermal derivative; is a plasmatocyte
